Panel: Prepair 500+ (part 2 of 3)
Species: Homo sapiens
Database: PanelApp Australia gene panels (green: diagnostic grade; amber: borderline; red: low evidence)
Description: This panel is a subset of the prepair 1000+ panel that was originally developed as part of the Australian Reproductive Genetic Carrier Screening Research Project, also known as Mackenzie’s Mission (Kirk et al 2020; PMID: 32678339). It has been further revised by Victorian Clinical Genetics Services based on research findings and experience of the clinical and laboratory teams. Genes included are associated with conditions that have an onset in childhood, are able to be screened using existing technology, have a severe impact on the affected individual, and have limited and/or burdensome treatment. Genes associated with treatable conditions are only included if the conditions are not covered by newborn screening in Australia. Please note only Green genes are analysed and reported.
Parent terms: is a Screening

Genes on the panel, continued:
- EIF2B4: green, (biallelic; Leukoencephalopathy with vanishing white matter 4, with or without ovarian failure MIM#620314) PMID:11835386 PMID:12707859
- IL1RAPL1: green, (x-linked; Intellectual developmental disorder, X-linked 21, MIM#300143) PMID:18801879 PMID:16470793
- ASL: green, (biallelic; Argininosuccinic aciduria MIM#207900) PMID:2263616 PMID:12384776
- PROP1: green, (biallelic; Pituitary hormone deficiency, combined, 2, MIM#262600)
- DNMT3B: green, (biallelic; Immunodeficiency-centromeric instability-facial anomalies syndrome 1 (MIM#242860))
- XPC: green, (biallelic; Xeroderma pigmentosum, group C, MIM#278720) PMID:26255934 PMID:8298653
- RDH12: green, (biallelic; Leber congenital amaurosis 13, MIM#612712) PMID:31884613 PMID:19011012
- MPV17: green, (biallelic; Charcot-Marie-Tooth disease, axonal, type 2EE, MIM#618400; Mitochondrial DNA depletion syndrome 6 (hepatocerebral type), MIM#256810) PMID:22508010 PMID:26437932
- RARS2: green, (biallelic; Pontocerebellar hypoplasia, type 6, MIM#611523) PMID:38009286 PMID:29881806
- FMR1: green, (x-linked; Fragile X syndrome, MIM #300624) PMID:20301558 PMID:28176767
- TYMP: green, (biallelic; Mitochondrial DNA depletion syndrome 1 (MNGIE type), MIM#603041) PMID:9924029
- ALDOB: green, (biallelic; Fructose intolerance, hereditary, MIM# 229600) PMID:3083321
- LARGE1: green, (biallelic; Muscular dystrophy-dystroglycanopathy (congenital with brain and eye anomalies), type A, MIM #613154; Muscular dystrophy-dystroglycanopathy (congenital with imp) PMID:12966029 PMID:19067344
- DDX11: green, (biallelic; Warsaw breakage syndrome MIM#613398) PMID:30216658
- CTNS: green, (biallelic; Cystinosis, nephropathic MIM#219800) PMID:26523297 PMID:20301574
- MTHFR (methylenetetrahydrofolate reductase): green, (biallelic; Homocystinuria due to MTHFR deficiency, MIM# 236250) PMID:25024447 PMID:8456826
- MMAA (metabolism of cobalamin associated A): green, (biallelic; Methylmalonic aciduria, vitamin B12-responsive, MIM#251100)
- SUOX: green, (biallelic; Sulfite oxidase deficiency, MIM#272300) PMID:9428520 PMID:15952210
- CLPB: green, (biallelic; 3-methylglutaconic aciduria, type VIIB, autosomal recessive (MIM#616271)) PMID:34140661
- NTRK1: green, (biallelic; Insensitivity to pain, congenital, with anhidrosis MIM#256800) PMID:10233776 PMID:19250380
- TBCE: green, (biallelic; Encephalopathy, progressive, with amyotrophy and optic atrophy MIM#617207; Hypoparathyroidism-retardation-dysmorphism syndrome MIM#241410) PMID:27666369 PMID:34134906
- IDS (iduronate 2-sulfatase): green, (x-linked; Mucopolysaccharidosis II, MIM# 309900; Hunter syndrome, MONDO:0010674) PMID:20301451
- TTPA (alpha tocopherol transfer protein): green, (biallelic; Ataxia with isolated vitamin E deficiency MIM#277460) PMID:27604308 PMID:7719340
- UBA5 (ubiquitin like modifier activating enzyme 5): green, (biallelic; Developmental and epileptic encephalopathy 44, MIM#617132) PMID:27545681 PMID:27545681
- DNAI2: green, (biallelic; Ciliary dyskinesia, primary, 9, with or without situs inversus, MIM# 612444) PMID:18950741
- CLN6: green, (biallelic; Ceroid lipofuscinosis, neuronal 6, MIM#601780) PMID:30561534
- UNC13D (unc-13 homolog D): green, (biallelic; Hemophagocytic lymphohistiocytosis, familial, 3, MIM#608898) PMID:16825436 PMID:17993578
- PHGDH: green, (biallelic; Neu-Laxova syndrome 1 MIM#256520; Phosphoglycerate dehydrogenase deficiency MIM#601815) PMID:39638571 PMID:37964427
- PLP1: green, (x-linked; Pelizaeus-Merzbacher disease MIM#312080, Pelizeaus-Merzbacher spectrum disorder MONDO:0010714; Spastic paraplegia 2, X-linked MIM#312920, hereditary spastic par) PMID:20301361 PMID:22343157
- NDE1: green, (biallelic; Lissencephaly 4 (with microcephaly), MIM#614019) PMID:30637988 PMID:21529751
- VSX2: green, (biallelic; Microphthalmia with coloboma 3, MIM# 610092; Microphthalmia, isolated 2, MIM# 610093) PMID:15257456 PMID:8630490
- TRPM6: green, (biallelic; Hypomagnesemia 1, intestinal MIM#602014) PMID:35903165 PMID:18818955
- TMEM216: green, (biallelic; Joubert syndrome 2, MIM#608091; Meckel syndrome 2, MIM#603194) PMID:20512146
- AP1S2: green, (x-linked; Pettigrew syndrome, MIM# 304340) PMID:30714330 PMID:23756445
- COX15: green, (biallelic; Mitochondrial complex IV deficiency, nuclear type 6, MIM #615119) PMID:15235026 PMID:12474143
- PNKP (polynucleotide kinase 3'-phosphatase): green, (biallelic; Ataxia-oculomotor apraxia 4, MIM# 616267; Microcephaly, seizures, and developmental delay, MIM# 613402) PMID:31436889 PMID:31707899
- HMGCS2: green, (biallelic; HMG-CoA synthase-2 deficiency, MIM#605911) PMID:25778941 PMID:9337379
- HLCS: green, (biallelic; Holocarboxylase synthetase deficiency MIM#253270)
- RBBP8: green, (biallelic; Jawad syndrome MIM#251255; Seckel syndrome 2 MIM#606744) PMID:26333564 PMID:24440292
- POLR1C: green, (biallelic; Leukodystrophy, hypomyelinating, 11 MIM#616494; Treacher Collins syndrome 3 MIM#248390) PMID:26151409 PMID:21131976
- METTL23: green, (biallelic; Intellectual developmental disorder, autosomal recessive 44, MIM #615942) PMID:24501276 PMID:24626631
- TK2: green, (biallelic; Mitochondrial DNA depletion syndrome 2 (myopathic type), MIM#609560) PMID:23230576
- POMT1 (protein O-mannosyltransferase 1): green, (biallelic; Myopathy caused by variation in POMT1 MONDO:0700070) PMID:15792865 PMID:22549409
- VPS11: green, (biallelic; Leukodystrophy, hypomyelinating, 12 MIM#616683) PMID:27473128 PMID:26307567
- TBC1D24 (TBC1 domain family member 24): green, (biallelic; Developmental and epileptic encephalopathy 16 MIM#615338; DOORS syndrome MIM#220500)
- SMARCAL1 (SNF2 related chromatin remodeling annealing helicase 1): green, (biallelic; Schimke immunoosseous dysplasia, MIM# 242900) PMID:31275356 PMID:29282041
- TAFAZZIN: green, (x-linked; Barth syndrome, MIM#302060) PMID:25299040
- PEX7 (peroxisomal biogenesis factor 7): green, (biallelic; Peroxisome biogenesis disorder 9B, MIM# 614879; Rhizomelic chondrodysplasia punctata, type 1, MIM# 215100) PMID:11781871 PMID:12522768
- L1CAM: green, (x-linked; MASA syndrome, MIM#303350; Hydrocephalus, congenital, X-linked, MIM#307000) PMID:11438988 PMID:7920660
- EIF2B2: green, (biallelic; Leukoencephalopathy with vanishing white matter 2, with or without ovarian failure, MIM #620312) PMID:14566705 PMID:21484434
- TCN2: green, (biallelic; Transcobalamin II deficiency MIM#275350) PMID:19373259 PMID:32841161
- OPA3: green, (biallelic; 3-methylglutaconic aciduria, type III MIM#258501; 3-methylglutaconic aciduria type 3 MONDO:0009787) PMID:31928268 PMID:39166438
- GPC3 (glypican 3): green, (x-linked; Simpson-Golabi-Behmel syndrome, type 1, MIM #312870) PMID:20301398 PMID:38766979
- DYNC2H1: green, (biallelic; Short-rib thoracic dysplasia 3 with or without polydactyly, MIM#613091) PMID:19442771 PMID:19361615
- SLC26A3: green, (biallelic; Diarrhea 1, secretory chloride, congenital, 214700 (3)) PMID:31325522 PMID:19861545
- MVK: green, (biallelic; Mevalonic aciduria, MIM#610377; Hyper-IgD syndrome, MIM#260920) PMID:27012807 PMID:16722536
- ELP1: green, (biallelic; Dysautonomia, familial MIM#223900) PMID:11179021 PMID:4322121
- TSFM (Ts translation elongation factor, mitochondrial): green, (biallelic; Combined oxidative phosphorylation deficiency 3, MIM#610505) PMID:33816677 PMID:31267352
- NAGS: green, (biallelic; N-acetylglutamate synthase deficiency MIM#237310) PMID:12594532 PMID:17421020
- COL6A1: green, (biallelic; Ullrich congenital muscular dystrophy 1A MIM#254090) PMID:20301676 PMID:25535305
- ABCD1: green, (x-linked; Adrenoleukodystrophy, 300100 (3))
- RAX: green, (biallelic; Microphthalmia, syndromic 16, MIM #611038) PMID:14662654 PMID:18783408
- SLC22A5 (solute carrier family 22 member 5): green, (biallelic; Carnitine deficiency, systemic primary, MIM# 212140, MONDO:0008919) PMID:9916797 PMID:10072434
- ALG1: green, (biallelic; Congenital disorder of glycosylation, type Ik, MIM# 608540) PMID:26931382 PMID:24157261
- AUH: green, (biallelic; 3-methylglutaconic aciduria, type I, MIM# 250950; MONDO:0009610) PMID:12434311 PMID:16354225
- HAX1: green, (biallelic; Neutropenia, severe congenital 3, autosomal recessive, MIM#610738) PMID:17187068 PMID:18611981
- ITGA6: green, (biallelic; Epidermolysis bullosa, junctional 6, with pyloric atresia (MIM#619817)) PMID:27607025 PMID:31502654
- CYP11A1: green, (biallelic; Adrenal insufficiency, congenital, with 46XY sex reversal, partial or complete MIM#613743) PMID:12161514 PMID:16705068
- ACADVL: green, (biallelic; VLCAD deficiency (MIM#201475))
- DNAH11: green, (biallelic; Ciliary dyskinesia, primary, 7, with or without situs inversus, MIM#611884) PMID:12142464 PMID:18022865
- NDUFS4: green, (biallelic; Mitochondrial complex I deficiency, nuclear type 1, MIM#252010)
- GLA: green, (x-linked; Fabry disease, MIM#301500) PMID:17224688 PMID:29649853
- RAB23: green, (biallelic; Carpenter syndrome MIM#201000) PMID:17503333 PMID:21412941
- DOK7: green, (biallelic; Myasthenic syndrome, congenital, 10, MIM# 254300; Fetal akinesia deformation sequence 3, MIM# 618389) PMID:16917026 PMID:18626973
- RAPSN: green, (biallelic; Myasthenic syndrome, congenital, 11, associated with acetylcholine receptor deficiency MIM#616326; Fetal akinesia deformation sequence 2 MIM#618388) PMID:17594401
- FKRP: green, (biallelic; Muscular dystrophy-dystroglycanopathy (congenital with brain and eye anomalies), type A, 5 (MIM#613153); Muscular dystrophy-dystroglycanopathy (congenital with ) PMID:38277301
- BBS2: green, (biallelic; Bardet-Biedl syndrome 2, MIM#615981)
- AGPS: green, (biallelic; Rhizomelic chondrodysplasia punctata, type 3, MIM# 600121) PMID:9553082 PMID:8611652
- ABCB4: green, (biallelic; Cholestasis, progressive familial intrahepatic 3, 602347 (3))
- COLQ: green, (biallelic; Myasthenic syndrome, congenital, 5 MIM#603034; MONDO:0011281) PMID:9689136 PMID:9758617
- ASPA: green, (biallelic; Canavan disease MIM#271900) PMID:22750302 PMID:20301412
- MTFMT: green, (biallelic; Combined oxidative phosphorylation deficiency 15, MIM#614947) PMID:21907147 PMID:23499752
- BCKDHB: green, (biallelic; Maple syrup urine disease, type Ib 620698) PMID:20301495 PMID:34883003
- NPHS1: green, (biallelic; Nephrotic syndrome, type 1, MIM# 256300; congenital nephrotic syndrome, Finnish type MONDO:0009732) PMID:32467597 PMID:10972661
- POR: green, (biallelic; Antley-Bixler syndrome with genital anomalies and disordered steroidogenesis (MIM#201750)) PMID:27604308 PMID:20301592
- MRE11: green, (biallelic; Ataxia-telangiectasia-like disorder, MIM#604391) PMID:10612394 PMID:11371508
- BBS10: green, (biallelic; Bardet-Biedl syndrome 10 (MIM#615987)) PMID:36340607
- AQP2: green, (biallelic; Diabetes insipidus, nephrogenic, type 2 MIM# 125800) PMID:7537761 PMID:11536078
- MPL: green, (biallelic; Amegakaryocytic thrombocytopenia, congenital, 1, MIM# 604498) PMID:17054430 PMID:16351641
- RMRP (RNA component of mitochondrial RNA processing endoribonuclease): green, (biallelic; Cartilage-hair hypoplasia MIM#250250; Anauxetic dysplasia 1, MIM#607095) PMID:16244706 PMID:21396580
- KIF1A: green, (biallelic; Spastic paraplegia 30, autosomal recessive, MIM#610357) PMID:22258533 PMID:21487076
- TYRP1: green, (biallelic; Albinism, oculocutaneous, type III MIM#203290) PMID:9345097 PMID:25093188
- KCNJ11: green, (biallelic; Hyperinsulinemic hypoglycemia, familial, 2, MIM#601820) PMID:23345197 PMID:32252216
- MMUT: green, (biallelic; Methylmalonic aciduria, mut(0) type, MIM# 251000)
- RAB18: green, (biallelic; Warburg micro syndrome 3 MIM#614222) PMID:21473985 PMID:20512159
- ADSL (adenylosuccinate lyase): green, (biallelic; Adenylosuccinase deficiency MIM#103050) PMID:25112391 PMID:1302001
- HEXB: green, (biallelic; Sandhoff disease, infantile, juvenile, and adult forms, MIM#268800) PMID:35711818
- DYNC2I2: green, (biallelic; Short-rib thoracic dysplasia 11 with or without polydactyly MIM# 615633, MONDO:0014287) PMID:24183449 PMID:24183451
- NAGLU: green, (biallelic; Mucopolysaccharidosis type IIIB (Sanfilippo B) MIM#252920) PMID:25818867 PMID:8650226
- GHR: green, (biallelic; Laron dwarfism, MIM#262500) PMID:37474955 PMID:20583548
- BBS9 (Bardet-Biedl syndrome 9): green, (biallelic; Bardet-Biedl syndrome 9 MIM#615986) PMID:33771153 PMID:31283077
- SLC35A3: green, (biallelic; Arthrogryposis, impaired intellectual development, and seizures MIM#615553) PMID:28777481 PMID:24031089
- ERCC2: green, (biallelic; Cerebrooculofacioskeletal syndrome 2, MIM# 610756; Trichothiodystrophy 1, photosensitive, MIM# 601675) PMID:20301571 PMID:32047639
- SLC52A2: green, (biallelic; Brown-Vialetto-Van Laere syndrome 2, MIM# 614707) PMID:26973221 PMID:22864630
- CHRNE: green, (biallelic; Myasthenic syndrome, congenital, 4A, slow-channel MIM#605809; Myasthenic syndrome, congenital, 4B, fast-channel MIM#616324) PMID:20301347
- TRDN: green, (biallelic; Cardiac arrhythmia syndrome, with or without skeletal muscle weakness MIM#615441; Catecholaminergic polymorphic ventricular tachycardia MONDO:0017990) PMID:31983240 PMID:25922419
- COL17A1: green, (biallelic; Epidermolysis bullosa, junctional 4, intermediate, MIM# 619787) PMID:20301304 PMID:21357940
- PIBF1: green, (biallelic; Joubert syndrome 33 (MIM#617767)) PMID:26167768 PMID:30858804
- GUCY2D: green, (biallelic; Leber congenital amaurosis 1, MIM #204000) PMID:15024725 PMID:35314386
- FANCE: green, (biallelic; Fanconi anaemia, complementation group E, MIM#600901) PMID:11001585 PMID:31586946
- JAK3: green, (biallelic; Severe combined immunodeficiency, autosomal recessive, T-negative/B-positive type MIM#600802) PMID:14615376 PMID:11668610
- MTR: green, (biallelic; Homocystinuria-megaloblastic anaemia, cblG complementation type, MIM# 250940) PMID:8968736 PMID:8968737
- AGL: green, (biallelic; Glycogen storage disease IIIa and IIIb, MIM#232400) PMID:26885414 PMID:20301788
- HPS4: green, (biallelic; Hermansky-Pudlak syndrome 4, MIM #614073) PMID:12664304 PMID:11836498
- ALMS1: green, (biallelic; Alstrom syndrome, MIM# 203800)
- AMT: green, (biallelic; Glycine encephalopathy MIM#620398) PMID:16450403 PMID:27362913
- RPS6KA3: green, (x-linked; Coffin-Lowry syndrome, MIM#303600; Intellectual developmental disorder, X-linked 19) PMID:16879200
- CLN3: amber, (biallelic; Ceroid lipofuscinosis, neuronal, 3, MIM# 204200; MONDO:0008767) PMID:7553855 PMID:9004140
- TREX1: green, (biallelic; Aicardi-Goutieres syndrome 1, dominant and recessive, MIM# 225750, MONDO:0009165) PMID:20301648 PMID:33996686
- HPD: green, (biallelic; Tyrosinaemia, type III, MIM#276710) PMID:10942115 PMID:23036342
- BRAT1: green, (biallelic; Rigidity and multifocal seizure syndrome, lethal neonatal, MIM#614498; Neurodevelopmental disorder with cerebellar atrophy and with or without seizures, MIM#618) PMID:26483087 PMID:26494257
- GLDC: green, (biallelic; Glycine encephalopathy1 (MIM#605899)) PMID:36817643 PMID:34513771
- BBS4: green, (biallelic; Bardet-Biedl syndrome 4, MIM#615982)
- PSAP: green, (biallelic; Metachromatic leukodystrophy due to SAP-b deficiency, MIM #249900; Combined SAP deficiency, MIM #611721) PMID:10682309 PMID:30632081
- FANCL: green, (biallelic; Fanconi anaemia, complementation group L MIM#614083) PMID:19405097 PMID:25754594
- HEXA: green, (biallelic; Tay-Sachs disease, MIM#272800) PMID:31388111 PMID:20301397
- ATP8B1: green, (biallelic; Cholestasis, progressive familial intrahepatic 1, MIM#211600)
- NCF2: green, (biallelic; Chronic granulomatous disease 2, autosomal recessive, MIM# 233710) PMID:27178966 PMID:7795241
- IQSEC2: green, (x-linked; Intellectual developmental disorder, X-linked 1	MIM#309530) PMID:33368194 PMID:20473311
- HUWE1: green, (x-linked; Intellectual developmental disorder, X-linked syndromic, Turner type, MIM#309590) PMID:29180823 PMID:7943042
- OCRL: green, (x-linked; Dent disease 2 MIM#300555; Lowe syndrome MIM#309000) PMID:9199559 PMID:15627218
- GJB1: green, (x-linked; Charcot-Marie-Tooth neuropathy, X-linked dominant, 1, MIM#302800) PMID:20301548
- TELO2: green, (biallelic; You-Hoover-Fong syndrome, MIM#616954)
- ZDHHC9: green, (x-linked; Syndromic X-linked intellectual disability, Raymond type MIM#300799 MONDO:0010427) PMID:26000327 PMID:29681091
- SPINK5: green, (biallelic; Netherton syndrome, MIM#256500)
- MID1: green, (x-linked; Opitz GBBB syndrome MIM#300000; MONDO:0017138) PMID:20301502 PMID:9354791
- ALDH3A2: green, (biallelic; Sjogren-Larsson syndrome (MIM#270200))
- SLC7A7: green, (biallelic; Lysinuric protein intolerance, MIM#222700) PMID:17764084
- CSPP1: green, (biallelic; Joubert syndrome 21 MIM#615636; MONDO:0014288) PMID:24360808 PMID:24360803
- ETFB: green, (biallelic; Glutaric acidemia IIB, MIM# 231680) PMID:7912128 PMID:12815589
- NEU1: green, (biallelic; Sialidosis, type I, MIM #256550; Sialidosis, type II, MIM #256550) PMID:11063730 PMID:8985184
- UBE2T: green, (biallelic; Fanconi anemia, complementation group T MIM#616435) PMID:32646888 PMID:26119737
- PNPO (pyridoxamine 5'-phosphate oxidase): green, (biallelic; Pyridoxamine 5'-phosphate oxidase deficiency MIM#610090) PMID:34769443 PMID:33981986
- AAAS: green, (biallelic; Achalasia-addisonianism-alacrimia syndrome, 231550 (3))
- SGCG: green, (biallelic; Muscular dystrophy, limb-girdle, autosomal recessive 5 MIM#253700)
- CEP290: green, (biallelic; CEP290-related ciliopathy MONDO:0100451; Bardet-Biedl syndrome 14, MIM# 615991) PMID:17345604 PMID:16909394
- STX11: green, (biallelic; Haemophagocytic lymphohistiocytosis, familial, 4, MIM#603552) PMID:20486178 PMID:16582076
- SLC39A4: green, (biallelic; Acrodermatitis enteropathica, MIM# 201100) PMID:19370757
- KCNQ1: green, (biallelic; Jervell and Lange-Nielsen syndrome MIM#220400) PMID:29033053 PMID:28438721
- CANT1: green, (biallelic; Desbuquois dysplasia 1, MIM# 251450; Epiphyseal dysplasia, multiple, 7, MIM# 617719) PMID:19853239 PMID:21037275
- NR0B1: green, (x-linked; Adrenal hypoplasia, congenital, MIM#300200) PMID:19508677 PMID:26030781
- ASS1: green, (biallelic; Citrullinaemia (MIM# 215700)) PMID:25135652 PMID:15334737
- DYM: green, (biallelic; Dyggve-Melchior-Clausen disease MIM#223800; Smith-McCort dysplasia MIM#607326) PMID:16326827 PMID:38860472
- MPI: green, (biallelic; Congenital disorder of glycosylation, type Ib, MIM# 602579) PMID:32266963 PMID:19101627
- CUL4B: green, (x-linked; Intellectual developmental disorder, X-linked syndromic, Cabezas type, MIM#300354) PMID:17236139 PMID:19377476
- HADHA: green, (biallelic; LCHAD deficiency MIM#609016; Mitochondrial trifunctional protein deficiency 1 MIM#609015)
- FAT4: green, (biallelic; Hennekam lymphangiectasia-lymphedema syndrome 2 MIM#616006; Van Maldergem syndrome 2 MIM#615546) PMID:29681106 PMID:24913602
- GALT: green, (biallelic; Galactosaemia MIM# 230400)
- TMEM138: green, (biallelic; Joubert syndrome 16, MIM#614465) PMID:22282472 PMID:34354814
- PEX2 (peroxisomal biogenesis factor 2): green, (biallelic; Peroxisome biogenesis disorder 5A (Zellweger), MIM#614866; Peroxisome biogenesis disorder 5B, MIM#614867) PMID:14630978 PMID:10528859
- SMPD1: green, (biallelic; Niemann-Pick disease, type A, MIM#257200; Niemann-Pick disease, type B, MIM#607616) PMID:26499107
- TCIRG1 (T cell immune regulator 1, ATPase H+ transporting V0 subunit a3): green, (biallelic; Osteopetrosis, autosomal recessive 1 MIM#259700) PMID:34624559 PMID:34210262
- MFSD8: green, (biallelic; Ceroid lipofuscinosis, neuronal, 7, MIM# 610951; MONDO:0012588) PMID:17564970 PMID:19201763
- CPAP: green, (biallelic; Microcephaly 6, primary MIM#608393; Seckel syndrome 4 MIM#613676) PMID:36334884
- DGAT1: green, (biallelic; Diarrhoea 7, protein-losing enteropathy type, MIM# 615863; congenital diarrhea 7 with exudative enteropathy MONDO:0014375) PMID:33261563 PMID:32786057
- AMPD2 (adenosine monophosphate deaminase 2): green, (biallelic; Pontocerebellar hypoplasia, type 9, MIM#615809) PMID:23911318
- CHAT: green, (biallelic; Myasthenic syndrome, congenital, 6, presynaptic MIM#254210) PMID:11172068 PMID:12756141
- FANCC: green, (biallelic; Fanconi anaemia, complementation group C, MIM#227645) PMID:29376519 PMID:31044565
- ZFYVE26: green, (biallelic; Spastic paraplegia 15, autosomal recessive MIM#270700) PMID:34057829 PMID:33033739
- COL18A1: green, (biallelic; Knobloch syndrome, type 1 MIM#267750) PMID:27259167 PMID:25456301
- ATM: green, (biallelic; Ataxia-telangiectasia, MIM# 208900) PMID:30137827
- WDR81: green, (biallelic; Cerebellar ataxia, mental retardation, and dysequilibrium syndrome 2 MIM#610185, MONDO:0012430; Hydrocephalus, congenital, 3, with brain anomalies MIM#617967, M) PMID:28556411 PMID:21885617
- WAS: green, (x-linked; Neutropenia, severe congenital, X-linked, MIM#300299; Thrombocytopenia, X-linked, MIM#313900) PMID:12969986 PMID:23689198
- STXBP2 (syntaxin binding protein 2): green, (biallelic; Haemophagocytic lymphohistiocytosis, familial, 5, with or without microvillus inclusion disease MIM#613101) PMID:19804848 PMID:22451424
- LDLR: green, (biallelic; Hypercholesterolaemia, familial, 1, MIM# 143890)
- PPT1: green, (biallelic; Ceroid lipofuscinosis, neuronal, 1, MIM# 256730) PMID:7637805 PMID:9425237
- SGCD: green, (biallelic; Muscular dystrophy, limb-girdle, autosomal recessive 6, MIM# 601287) PMID:8841194 PMID:19259135
- NALCN: green, (biallelic; Hypotonia, infantile, with psychomotor retardation and characteristic facies 1 (MIM#615419)) PMID:23749988 PMID:24075186
- THOC2: green, (x-linked; Intellectual developmental disorder, X-linked 12 MIM#300957) PMID:26166480 PMID:32116545
- SPR: green, (biallelic; Dystonia, dopa-responsive, due to sepiapterin reductase deficiency MIM#612716) PMID:22522443 PMID:26131547
- ALG3: green, (biallelic; Congenital disorder of glycosylation, type Id, MIM#601110) PMID:31067009 PMID:10581255
- DLL3 (delta like canonical Notch ligand 3): green, (biallelic; Spondylocostal dysostosis 1, autosomal recessive, MIM# 277300; MONDO:0020692) PMID:10742114 PMID:12746394
- SKIC3: green, (biallelic; Trichohepatoenteric syndrome 1 MIM#222470) PMID:20176027 PMID:17318842
- AK2: green, (biallelic; Reticular dysgenesis MIM# 267500) PMID:19043416 PMID:19043417
- RNASEH2C: green, (biallelic; Aicardi-Goutieres syndrome 3, MIM# 610329) PMID:32877590
- MUSK: green, (biallelic; Fetal akinesia deformation sequence 1 MIM#208150; Myasthenic syndrome, congenital, 9, associated with acetylcholine receptor deficiency MIM#616325) PMID:25537362 PMID:25612909
- RMND1: green, (biallelic; Combined oxidative phosphorylation deficiency 11, MIM#614922) PMID:27412952
- MCOLN1: green, (biallelic; Mucolipidosis IV MIM#252650) PMID:33963976 PMID:32604955
- FBXO7: green, (biallelic; Parkinson disease 15, autosomal recessive, MIM#260300) PMID:34396589 PMID:20301402
- MECP2: green, (x-linked; Encephalopathy, neonatal severe MIM#300673; Intellectual developmental disorder, X-linked syndromic 13 MIM#300055) PMID:11402105 PMID:10577905
- GDF1 (growth differentiation factor 1): green, (biallelic; Right atrial isomerism (Ivemark), MIM #208530) PMID:32144877 PMID:20413652
- WDR62: green, (biallelic; Microcephaly 2, primary, autosomal recessive, with or without cortical malformations, MIM #604317) PMID:20890279 PMID:20890278
- ADAR (adenosine deaminase RNA specific): green, (biallelic; Aicardi-Goutieres syndrome 6, MIM#615010)
- HADHB: green, (biallelic; Mitochondrial trifunctional protein deficiency 2 MIM#620300)
- KATNB1: green, (biallelic; Lissencephaly 6, with microcephaly, MIM#616212) PMID:25521378 PMID:25521379
- HPS3: green, (biallelic; Hermansky-Pudlak syndrome 3 MIM#614072) PMID:11455388 PMID:31880485
- IKBKB: green, (biallelic; Immunodeficiency 15, MIM#615592) PMID:24369075 PMID:25216719
- TANGO2: green, (biallelic; Metabolic encephalomyopathic crises, recurrent, with rhabdomyolysis, cardiac arrhythmias, and neurodegeneration MIM#616878)
- LAMB3: green, (biallelic; Epidermolysis bullosa, junctional 1A, intermediate MIM#226650; Epidermolysis bullosa, junctional 1B, severe MIM#226700) PMID:7706760 PMID:10577906
- ATR: green, (biallelic; Seckel syndrome 1(MIM#210600)) PMID:12640452 PMID:19620979
- CCDC88C: green, (biallelic; Hydrocephalus, congenital, 1 MIM#236600) PMID:34092257 PMID:29341397
- FREM2 (FRAS1 related extracellular matrix 2): green, (biallelic; Fraser syndrome, MIM#219000) PMID:15838507 PMID:8203166
- EXOSC8: green, (biallelic; Pontocerebellar hypoplasia, type 1C, MIM#616081) PMID:38017281
- TSEN2: green, (biallelic; Pontocerebellar hypoplasia type 2B, MIM #612389) PMID:23562994 PMID:20952379
- WRN: green, (biallelic; Werner syndrome, MIM#277700) PMID:8968742 PMID:20301687
- POU1F1: green, (biallelic; Pituitary hormone deficiency, combined or isolated, 1, MIM#613038) PMID:1472057 PMID:15928241
- CAPN3: green, (biallelic; Muscular dystrophy, limb-girdle, autosomal recessive 1, MIM#253600) PMID:31937337 PMID:28881388
- FANCG: green, (biallelic; Fanconi anaemia, complementation group G, MIM#614082) PMID:9806548 PMID:12552564
